Pyogenic granuloma
Homo sapiens, DisGeNET, all sources

UMLS: C0085653
Class: Neoplastic Process

Score 0.1 to 0.3 (1):
- GNA14 (G protein subunit alpha 14)

Score below 0.1, mostly text-mined (12):
- BRAF (B-Raf proto-oncogene, serine/threonine kinase)
- C5AR1 (complement C5a receptor 1)
- EPHB2 (EPH receptor B2)
- FLT4 (fms related receptor tyrosine kinase 4)
- GNAQ (G protein subunit alpha q)
- IGF2 (insulin like growth factor 2)
- IL6 (interleukin 6)
- KDR (kinase insert domain receptor)
- NOS2 (nitric oxide synthase 2)
- MAPK1 (mitogen-activated protein kinase 1)
- WDR19 (WD repeat domain 19)
- SHISA8 (shisa family member 8)
